Organism: Homo sapiens
Source: DisGeNET, all sources
Class: Finding

Score 0.1 to 0.3 (10):
- COL1A1 (collagen type I alpha 1 chain)
- FGFR2 (fibroblast growth factor receptor 2)
- HRAS (HRas proto-oncogene, GTPase)
- KRAS (KRas proto-oncogene, GTPase)
- NRAS (NRAS proto-oncogene, GTPase)
- PEX19 (peroxisomal biogenesis factor 19)
- SOS1 (SOS Ras/Rac guanine nucleotide exchange factor 1)
- POLR3A (RNA polymerase III subunit A)
- SPECC1L (sperm antigen with calponin homology and coiled-coil domains 1 like)
- RNF135 (ring finger protein 135)

Disease: Cranial asymmetry
UMLS: C1860245
